Organism: Homo sapiens
Source: Harmonizome dataset GO Biological Process Annotations 2015
Set type: biological process

Genes (172):
DENND5A, RELA, P2RX3, LHFPL5, MMP14, PAX2, DCN, STRC, PKD2L1, TMC2, JUN, DMD, MKKS, ANKRD1, P2RX7, IRF1, CNN2, HTR2A, PKD2, NTRK1, BCL10, TLR7, TLR4, SOX2, MAP2K4,
FOSL2, IGF2, JUNB, NFKB1, ATP1A1, MEIS2, GRIN2B, ASNS, TLR3, SFTPC, PPARG, ENG, PDE2A, PKD1L1, SLC8A1, NTRK2, TNF, TNFRSF10B, TNC, TCAP, CRADD, THBS1, FADD, MPO, GADD45A,
LTBR, TNFRSF8, KCNA1, AQP1, TLR8, NGF, GJA1, SOX9, PTGER4, EDNRA, SRC, ITGA2, SCX, CCL2, HABP4, SLC9A1, TXNIP, PIEZO2, FOSB, COL1A1, ACTA1, GATA4, CSRP3, ETS1, ATP2B2,
CD40, BAK1, ABHD12, COL11A1, MAPK3, SERPINE2, AGT, EGR1, GLI2, JUND, AKT1, JUP, NPPA, PTGS2, PTCH1, TRPV4, BGLAP, DENND5B, MAP3K1, ANGPT2, BTG2, LCK, MAPK8, CASP8AP2, PIEZO1,
INHBB, SMPD2, IL6, CHRNA10, TRPA1, BDKRB1, CXCL12, PTK2B, P2RY1, IL13, PKD1, CASP2, ATP8A2, BDNF, FOSL1, TGFBR2, BMP6, TTN, CYBA, CCNB1, ASIC3, TLR5, ATP1A2, RPS6KB1, GSK3B,
KCNK4, PKDREJ, KCNJ2, EGFR, IL1B, MAP3K14, CHRNA9, STAT1, CXCL10, TNFRSF1A, CTNNB1, COL3A1, RYR2, FAS, KIT, ANKRD23, BAD, RETN, CASP8, CHEK1, BNIP3, IGFBP2, LOXHD1, MAP3K2, TNFRSF10A,
FYN, ASIC2, HPN, CLCN6, ITGB1, CASP1, TNFSF14, BAG3, MAPK9, SLC12A2, MYD88, EDN1, SOST, FOS, ADGRV1, CHI3L1, TMC1, PKD2L2, TACR1, PSPH, CASP5, DNAH1

Gene set: response to mechanical stimulus
Any process that results in a change in state or activity of a cell or an organism (in terms of movement, secretion, enzyme production, gene expression, etc.) as a result of a mechanical stimulus. (Gene Ontology, GO_0009612)
Link: http://amigo.geneontology.org/amigo/term/GO:0009612
